Organism: Homo sapiens
Source: TFLink, small- and large-scale evidence (part 3 of 5)

Targets, continued:
IRF4, IRF5, IRF6, IRF7, IRF8, IRF9, IRGC, IRGQ, IRS1, IRS2, IRX1, IRX3, IRX4, IRX5, ISCA1, ISCA2, ISCU, ISG15, ISG20, ISG20L2, ISL1, ISL2, ISLR, ISLR2, ISM1,
ISM2, ISOC1, ISOC2, IST1, ISX, ISY1, ISYNA1, ITCH, ITFG1, ITFG2, ITGA1, ITGA10, ITGA11, ITGA2, ITGA2B, ITGA3, ITGA4, ITGA5, ITGA6, ITGA7, ITGA8, ITGA9, ITGAE, ITGAL, ITGAM,
ITGAV, ITGAX, ITGB1, ITGB1BP1, ITGB1BP2, ITGB2, ITGB3, ITGB3BP, ITGB4, ITGB5, ITGB6, ITGB7, ITGB8, ITGBL1, ITIH1, ITIH4, ITIH5, ITK, ITLN1, ITLN2, ITM2B, ITM2C, ITPK1, ITPKA, ITPKB,
ITPKC, ITPR1, ITPR2, ITPR3, ITPRID1, ITPRID2, ITPRIP, ITPRIPL2, ITSN1, ITSN2, IVD, IVL, IVNS1ABP, IWS1, IYD, IZUMO1, IZUMO1R, IZUMO2, IZUMO4, JADE1, JADE2, JADE3, JAG1, JAK1, JAK2,
JAK3, JAKMIP1, JAKMIP2, JAM3, JAML, JARID2, JAZF1, JCAD, JCHAIN, JDP2, JKAMP, JMJD1C, JMJD4, JMJD6, JMJD7, JMJD8, JMY, JOSD1, JOSD2, JPH1, JPH2, JPH3, JPH4, JPT1, JPT2,
JRK, JRKL, JSRP1, JTB, JUN, JUNB, JUND, JUP, KALRN, KANK1, KANK2, KANK3, KANK4, KANSL1, KANSL1L, KANSL2, KANSL3, KANTR, KARS1, KAT14, KAT2A, KAT2B, KAT5, KAT6A, KAT6B,
KAT7, KAT8, KATNA1, KATNAL1, KATNAL2, KATNB1, KATNBL1, KATNIP, KAZALD1, KAZN, KBTBD12, KBTBD13, KBTBD2, KBTBD3, KBTBD4, KBTBD6, KBTBD7, KBTBD8, KCMF1, KCNA2, KCNA3, KCNA6, KCNAB1, KCNAB2, KCNAB3,
KCNB1, KCNC3, KCNC4, KCND2, KCNE1, KCNE2, KCNE4, KCNE5, KCNF1, KCNG1, KCNG3, KCNG4, KCNH1, KCNH3, KCNH4, KCNIP1, KCNIP2, KCNIP3, KCNIP4, KCNJ1, KCNJ10, KCNJ11, KCNJ15, KCNJ2, KCNJ4,
KCNJ5, KCNJ5-AS1, KCNJ6, KCNJ8, KCNK1, KCNK12, KCNK15, KCNK18, KCNK5, KCNK6, KCNK7, KCNK9, KCNMA1, KCNMB2, KCNMB3, KCNMB4, KCNN2, KCNN3, KCNN4, KCNQ1, KCNQ2, KCNQ3, KCNQ4, KCNQ5, KCNS3,
KCNT1, KCNT2, KCNV1, KCP, KCTD1, KCTD10, KCTD11, KCTD13, KCTD14, KCTD15, KCTD16, KCTD18, KCTD19, KCTD2, KCTD20, KCTD21, KCTD3, KCTD5, KCTD6, KCTD7, KCTD9, KDELR1, KDELR2, KDELR3, KDF1,
KDM1A, KDM1B, KDM2A, KDM2B, KDM3A, KDM3B, KDM4A, KDM4B, KDM4C, KDM4D, KDM5A, KDM5B, KDM5C, KDM6A, KDM6B, KDM7A, KDM8, KDR, KDSR, KEAP1, KEL, KERA, KGD4, KHDC1, KHDC1L,
KHDC4, KHDRBS1, KHDRBS2, KHDRBS3, KHK, KHNYN, KHSRP, KIAA0040, KIAA0232, KIAA0319, KIAA0319L, KIAA0408, KIAA0513, KIAA0586, KIAA0753, KIAA0825, KIAA0930, KIAA1143, KIAA1191, KIAA1217, KIAA1328, KIAA1586, KIAA1671, KIAA1755, KIAA1958,
KIAA2012, KIAA2013, KICS2, KIDINS220, KIF11, KIF12, KIF13A, KIF13B, KIF14, KIF15, KIF16B, KIF17, KIF18A, KIF18B, KIF1A, KIF1B, KIF1C, KIF20A, KIF20B, KIF21A, KIF21B, KIF22, KIF23, KIF26B, KIF2A,
KIF2B, KIF2C, KIF3A, KIF3B, KIF3C, KIF4A, KIF5A, KIF5B, KIF5C, KIF6, KIF9, KIFAP3, KIFBP, KIFC1, KIFC3, KIN, KIRREL1, KIRREL2, KIRREL3, KISS1, KIT, KIZ, KLC1, KLC2, KLC4,
KLF1, KLF10, KLF11, KLF13, KLF15, KLF16, KLF2, KLF3, KLF4, KLF5, KLF6, KLF7, KLF8, KLF9, KLHDC1, KLHDC10, KLHDC2, KLHDC3, KLHDC4, KLHDC7A, KLHDC8A, KLHDC8B, KLHDC9, KLHL12, KLHL17,
KLHL18, KLHL2, KLHL20, KLHL21, KLHL22, KLHL23, KLHL24, KLHL25, KLHL26, KLHL27, KLHL28, KLHL29, KLHL3, KLHL31, KLHL32, KLHL33, KLHL35, KLHL36, KLHL38, KLHL4, KLHL40, KLHL41, KLHL42, KLHL5, KLHL6,
KLHL7, KLHL8, KLK1, KLK11, KLK12, KLK14, KLK2, KLK4, KLK6, KLK7, KLK8, KLK9, KLKB1, KLLN, KLRC1, KLRC2, KLRC4, KLRC4-KLRK1, KLRD1, KLRF2, KLRG1, KLRK1, KMO, KMT2A, KMT2B,
KMT2C, KMT2D, KMT2E, KMT5A, KMT5B, KMT5C, KNCN, KNL1, KNOP1, KNSTRN, KNTC1, KPLCE, KPNA1, KPNA2, KPNA3, KPNA4, KPNA5, KPNA6, KPNA7, KPNB1, KPTN, KRABD1, KRABD2, KRABD3, KRABD4,
KRABD5, KRAS, KRCC1, KREMEN1, KREMEN2, KRI1, KRIT1, KRR1, KRT1, KRT10-AS1, KRT12, KRT13, KRT14, KRT15, KRT16, KRT17, KRT18, KRT19, KRT20, KRT23, KRT24, KRT25, KRT27, KRT3, KRT31,
KRT34, KRT38, KRT39, KRT5, KRT6A, KRT6B, KRT6C, KRT7, KRT73, KRT75, KRT77, KRT78, KRT79, KRT8, KRT80, KRT86, KRT9, KRTAP1-5, KRTAP10-11, KRTAP10-4, KRTAP11-1, KRTAP12-2, KRTAP19-3, KRTAP19-5, KRTAP2-1,
KRTAP2-3, KRTAP2-4, KRTAP21-3, KRTAP23-1, KRTAP27-1, KRTAP4-2, KRTAP4-6, KRTAP4-7, KRTAP4-8, KRTAP4-9, KRTAP5-10, KRTAP5-5, KRTCAP2, KRTCAP3, KRTDAP, KSR1, KSR2, KTI12, KTN1, KXD1, KY, KYAT1, KYAT3, KYNU, L1CAM,
L2HGDH, L3HYPDH, L3MBTL1, L3MBTL2, L3MBTL3, LACC1, LACRT, LACTB, LACTB2, LACTBL1, LAD1, LAG3, LAIR1, LAIR2, LALBA, LAMA1, LAMA2, LAMA3, LAMA4, LAMA5, LAMB1, LAMB2, LAMB3, LAMB4, LAMC1,
LAMC2, LAMC3, LAMP1, LAMP2, LAMP3, LAMTOR1, LAMTOR2, LAMTOR3, LAMTOR4, LAMTOR5, LANCL1, LANCL2, LAP3, LAPTM4A, LAPTM4B, LAPTM5, LARGE1, LARGE2, LARP1, LARP1B, LARP4, LARP4B, LARP6, LARP7, LARS1,
LARS2, LAS1L, LASP1, LAT, LAT2, LATS1, LATS2, LAX1, LAYN, LBH, LBHD1, LBP, LBR, LBX2, LCA5, LCA5L, LCAT, LCE1B, LCE1C, LCE1E, LCE2A, LCE3D, LCE3E, LCK, LCLAT1,
LCMT1, LCMT2, LCN1, LCN12, LCN15, LCN2, LCN8, LCNL1, LCOR, LCORL, LCP1, LCP2, LCTL, LDAF1, LDAH, LDB1, LDB2, LDB3, LDHA, LDHAL6A, LDHB, LDHD, LDLR, LDLRAD1, LDLRAD2,
LDLRAD3, LDLRAD4, LDLRAP1, LEF1, LEKR1, LEMD1, LEMD2, LEMD3, LENEP, LENG1, LENG8, LEO1, LEP, LEPR, LEPROT, LEPROTL1, LETM1, LETM2, LETMD1, LFNG, LGALS1, LGALS12, LGALS3, LGALS3BP, LGALS4,
LGALS7, LGALS8, LGALS9, LGALSL, LGI1, LGI4, LGMN, LGR4, LGR5, LGR6, LHB, LHCGR, LHFPL2, LHFPL3, LHFPL5, LHFPL6, LHPP, LHX2, LHX3, LHX6, LIAS, LIAT1, LIF, LIFR, LIG1,
LIG3, LIG4, LILRA1, LILRA2, LILRA4, LILRA5, LILRA6, LILRB1, LILRB2, LILRB4, LIM2, LIMA1, LIMCH1, LIMD1, LIMD2, LIME1, LIMK1, LIMK2, LIMS1, LIMS2, LIN28A, LIN37, LIN52, LIN54, LIN7B,
LIN9, LINC02693, LINC02694, LINC02898, LINC02914, LINC02961, LINC03040, LINC03042, LINGO1, LINGO2, LINGO4, LINS1, LIPA, LIPC, LIPE, LIPG, LIPH, LIPM, LIPT1, LIPT2, LITAF, LIX1L, LLGL1, LLGL2, LLPH,
LMAN1, LMAN1L, LMAN2, LMAN2L, LMBR1, LMBR1L, LMBRD1, LMBRD2, LMCD1, LMF1, LMF2, LMLN, LMNA, LMNB1, LMNB2, LMNTD1, LMNTD2, LMO1, LMO2, LMO4, LMO7, LMOD1, LMOD2, LMOD3, LMTK1,
LMTK2, LMTK3, LMX1B, LNP1, LNPEP, LNPK, LNX1, LNX2, LOC100505841, LOC101059915, LOC102724560, LOC112694756, LOC402624, LOC441493, LOC645967, LOC730098, LONP1, LONP2, LONRF1, LONRF2, LONRF3, LOX, LOXHD1, LOXL1, LOXL2,
LOXL3, LOXL4, LPAR2, LPAR3, LPAR5, LPAR6, LPCAT1, LPCAT2, LPCAT3, LPCAT4, LPGAT1, LPIN1, LPIN2, LPIN3, LPL, LPP, LPXN, LRAT, LRATD1, LRATD2, LRBA, LRCH1, LRCH3, LRCH4, LRCOL1,
LRFN1, LRFN2, LRFN4, LRG1, LRGUK, LRIF1, LRIG1, LRIG2, LRIG3, LRMDA, LRP1, LRP10, LRP11, LRP12, LRP2, LRP2BP, LRP3, LRP4, LRP5, LRP5L, LRP6, LRP8, LRPPRC, LRR1, LRRC1,
LRRC14, LRRC15, LRRC2, LRRC20, LRRC23, LRRC24, LRRC25, LRRC27, LRRC28, LRRC32, LRRC36, LRRC37A, LRRC37A3, LRRC37B, LRRC4, LRRC40, LRRC41, LRRC42, LRRC43, LRRC45, LRRC46, LRRC47, LRRC49, LRRC4B, LRRC52,
LRRC55, LRRC56, LRRC57, LRRC58, LRRC59, LRRC61, LRRC69, LRRC7, LRRC70, LRRC71, LRRC74A, LRRC74B, LRRC75A, LRRC75B, LRRC8A, LRRC8B, LRRC8C, LRRC8D, LRRC8E, LRRCC1, LRRD1, LRRFIP1, LRRFIP2, LRRIQ1, LRRIQ3,
LRRK1, LRRK2, LRRN2, LRRN3, LRRN4, LRRTM2, LRRTM4, LRSAM1, LRTM1, LRTOMT, LRWD1, LSAMP, LSG1, LSM1, LSM10, LSM11, LSM12, LSM14A, LSM14B, LSM2, LSM3, LSM4, LSM5, LSM6, LSM7,
LSM8, LSP1, LSR, LSS, LTA, LTA4H, LTAP1, LTB4R, LTB4R2, LTBP1, LTBP2, LTBP3, LTBP4, LTBR, LTC4S, LTK, LTN1, LTO1, LTV1, LUC7L, LUC7L2, LUC7L3, LURAP1L, LUZP1, LXN,
LY6D, LY6G5C, LY6G6D, LY6G6E, LY6K, LY75, LY86, LY9, LY96, LYAR, LYG2, LYL1, LYN, LYNX1, LYPD1, LYPD2, LYPD3, LYPD5, LYPD6, LYPLA1, LYPLA2, LYPLAL1, LYRM1, LYRM4, LYRM7,
LYRM9, LYSET, LYSMD1, LYSMD2, LYSMD3, LYSMD4, LYST, LYVE1, LYZL1, LYZL2, LYZL4, LYZL6, LZIC, LZTFL1, LZTR1, LZTS1, LZTS3, M6PR, MAB21L3, MAB21L4, MACC1, MACF1, MACIR, MACO1, MACROD1,
MACROD2, MACROH2A1, MAD1L1, MAD2L1, MAD2L1BP, MAD2L2, MADCAM1, MADD, MAEA, MAEL, MAF, MAF1, MAFA, MAFB, MAFF, MAFG, MAFK, MAG, MAGEA1, MAGEA4, MAGEB17, MAGEB2, MAGEE2, MAGEF1, MAGI1,
MAGI2, MAGI3, MAGIX, MAGOH, MAGOHB, MAGT1, MAJIN, MAK, MAL, MAL2, MALRD1, MALSU1, MALT1, MAMDC4, MAML1, MAML2, MAML3, MAMLD1, MAMSTR, MAN1A1, MAN1A2, MAN1B1, MAN1C1, MAN2A1, MAN2A2,
MAN2B1, MAN2B2, MAN2C1, MANBA, MANBAL, MANEA, MANF, MANSC1, MANSC4, MAP1A, MAP1B, MAP1LC3A, MAP1LC3B, MAP1LC3B2, MAP1S, MAP2, MAP2K1, MAP2K2, MAP2K3, MAP2K4, MAP2K5, MAP2K6, MAP2K7, MAP3K1, MAP3K10,
MAP3K11, MAP3K12, MAP3K13, MAP3K14, MAP3K2, MAP3K20, MAP3K21, MAP3K3, MAP3K4, MAP3K5, MAP3K6, MAP3K7, MAP3K7CL, MAP3K8, MAP3K9, MAP4, MAP4K1, MAP4K2, MAP4K3, MAP4K4, MAP4K5, MAP6, MAP7, MAP7D1, MAP7D2,
MAP7D3, MAP9, MAPDA, MAPK1, MAPK10, MAPK13, MAPK14, MAPK1IP1L, MAPK3, MAPK4, MAPK6, MAPK7, MAPK8, MAPK8IP1, MAPK8IP3, MAPK9, MAPKAP1, MAPKAPK3, MAPKAPK5, MAPKBP1, MAPRE1, MAPRE2, MAPRE3, MAPT, MARCHF1,
MARCHF10, MARCHF2, MARCHF3, MARCHF4, MARCHF5, MARCHF6, MARCHF7, MARCHF8, MARCHF9, MARCKS, MARCKSL1, MARCO, MARCOL, MARF1, MARK1, MARK2, MARK3, MARK4, MARS1, MARS2, MARVELD1, MARVELD3, MASP1, MASP2, MAST1,
MAST2, MAST3, MAST4, MASTL, MAT1A, MAT2A, MAT2B, MATCAP1, MATCAP2, MATK, MATN1, MATN2, MATN3, MATR3, MAU2, MAVS, MAX, MAZ, MB, MB21D2, MBD2, MBD3, MBD3L1, MBD3L2, MBD4,
MBD5, MBD6, MBIP, MBLAC1, MBLAC2, MBNL1, MBNL2, MBNL3, MBOAT1, MBOAT2, MBOAT4, MBOAT7, MBP, MBTD1, MBTPS1, MBTPS2, MC1R, MC2R, MC5R, MCAM, MCAT, MCC, MCCC1, MCCC2, MCEE,
MCF2L, MCF2L2, MCFD2, MCHR1, MCIDAS, MCL1, MCM10, MCM2, MCM3, MCM3AP, MCM4, MCM5, MCM6, MCM7, MCM8, MCM9, MCMBP, MCMDC2, MCOLN1, MCPH1, MCRIP1, MCRIP2, MCRS1, MCTP1, MCTP2,
MCTS1, MCU, MCUB, MCUR1, MDC1, MDFI, MDFIC, MDGA1, MDH1, MDH1B, MDH2, MDK, MDM2, MDM4, MDN1, MDP1, MDS2, ME1, ME2, ME3, MEA1, MEAF6, MEAK7, MECOM, MECP2,
MECR, MED1, MED10, MED11, MED12, MED12L, MED13, MED13L, MED14, MED15, MED16, MED17, MED18, MED19, MED20, MED21, MED22, MED23, MED24, MED25, MED26, MED27, MED28, MED29, MED30,
MED31, MED4, MED6, MED7, MED8, MED9, MEDAG, MEF2A, MEF2B, MEF2C, MEF2D, MEFV, MEGF10, MEGF11, MEGF6, MEGF8, MEGF9, MEI1, MEIOB, MEIS1, MEIS2, MEIS3, MELK, MELTF, MEMO1,
MEN1, MEOX1, MEP1B, MEPCE, MEPE, MERTK, MESD, MESP1, MESP2, MEST, MET, METAP1, METAP1D, METAP2, METRN, METRNL, METTL1, METTL13, METTL14, METTL15, METTL16, METTL17, METTL18, METTL21A, METTL21C,
METTL22, METTL23, METTL25, METTL25B, METTL26, METTL27, METTL2B, METTL3, METTL4, METTL5, METTL6, METTL8, METTL9, MEX3A, MEX3B, MEX3C, MEX3D, MFAP1, MFAP2, MFAP3, MFAP3L, MFAP4, MFAP5, MFF, MFGE8,
MFHAS1, MFN1, MFN2, MFNG, MFSD1, MFSD11, MFSD12, MFSD2A, MFSD2B, MFSD6, MFSD6L, MFSD8, MGA, MGAM, MGAT1, MGAT2, MGAT3, MGAT4A, MGAT4B, MGAT5, MGAT5B, MGLL, MGME1, MGP, MGRN1,
MGST1, MGST2, MGST3, MIA, MIA-RAB4B, MIA2, MIA3, MIB1, MIB2, MICAL1, MICAL2, MICAL3, MICALL1, MICALL2, MICB, MICOS10, MICOS10-NBL1, MICOS13, MICU1, MICU2, MICU3, MID1, MID1IP1, MID2, MIDEAS,
MIDN, MIEF2, MIEN1, MIER1, MIER2, MIF, MIF4GD, MIGA1, MIGA2, MIIP, MILR1, MIMS1, MIMS2, MINAR1, MINDY1, MINDY2, MINDY3, MINDY4, MINK1, MINPP1, MIOS, MIOX, MIPEP, MIPOL1, MIR1915HG,
MIR9-1HG, MIS12, MIS18A, MIS18BP1, MISO1, MISP, MISP3, MITD1, MITF, MIX23, MIXL1, MKI67, MKKS, MKLN1, MKNK1, MKNK2, MKRN1, MKRN2, MKRN2OS, MKRN3, MKS1, MKX, MLANA, MLEC, MLF1,
MLF2, MLH1, MLH3, MLIP, MLKL, MLLT1, MLLT10, MLLT6, MLN, MLPH, MLST8, MLX, MLXIP, MLXIPL, MLYCD, MMAB, MMACHC, MMADHC, MMD, MMD2, MME, MMP1, MMP10, MMP11, MMP12,
MMP13, MMP14, MMP15, MMP16, MMP19, MMP2, MMP20, MMP24OS, MMP25, MMP26, MMP3, MMP7, MMP8, MMP9, MMRN2, MMS19, MMS22L, MMUT, MN1, MNAT1, MND1, MNMIP1, MNS1, MNT, MNX1,
MOB1A, MOB1B, MOB2, MOB3A, MOB3B, MOB3C, MOBP, MOCOS, MOCS1, MOCS2, MOCS3, MOG, MOGAT1, MOGAT3, MOGS, MOK, MON1A, MON1B, MON2, MORC2, MORC3, MORC4, MORF4L1, MORF4L2, MORN1,
MORN2, MORN3, MORN4, MORN5, MOSMO, MOSPD1, MOSPD2, MOSPD3, MOV10, MOV10L1, MPC1, MPC1L, MPC2, MPDU1, MPDZ, MPG, MPHOSPH10, MPHOSPH6, MPHOSPH8, MPHOSPH9, MPI, MPIG6B, MPL, MPLKIP, MPND,
MPO, MPP1, MPP2, MPP3, MPP4, MPP7, MPPE1, MPPED1, MPRIP, MPST, MPV17, MPV17L, MPV17L2, MPZ, MPZL1, MPZL2, MPZL3, MR1, MRAP2, MRAS, MRC2, MRE11, MREG, MRFAP1, MRFAP1L1,
MRGBP, MRGPRD, MRGPRF, MRGPRX3, MRGPRX4, MRM1, MRM2, MRM3, MRNIP, MRO, MROH1, MROH2A, MROH2B, MROH6, MROH8, MRPL1, MRPL10, MRPL11, MRPL12, MRPL13, MRPL14, MRPL15, MRPL16, MRPL17, MRPL18,
MRPL19, MRPL2, MRPL20, MRPL21, MRPL22, MRPL24, MRPL27, MRPL28, MRPL3, MRPL30, MRPL32, MRPL33, MRPL34, MRPL35, MRPL36, MRPL37, MRPL38, MRPL39, MRPL4, MRPL40, MRPL41, MRPL42, MRPL43, MRPL44, MRPL45,
MRPL46, MRPL47, MRPL48, MRPL49, MRPL50, MRPL51, MRPL52, MRPL53, MRPL54, MRPL55, MRPL57, MRPL58, MRPL9, MRPS10, MRPS11, MRPS12, MRPS14, MRPS15, MRPS16, MRPS17, MRPS18A, MRPS18B, MRPS18C, MRPS2, MRPS21,
MRPS22, MRPS23, MRPS24, MRPS25, MRPS26, MRPS27, MRPS28, MRPS30, MRPS31, MRPS33, MRPS34, MRPS35, MRPS5, MRPS6, MRPS7, MRPS9, MRRF, MRS2, MRTFA, MRTFB, MRTO4, MS4A14, MS4A2, MS4A3, MS4A4E,
MS4A5, MS4A6A, MS4A6E, MS4A7, MSANTD1, MSANTD2, MSANTD3, MSANTD4, MSC, MSGN1, MSH2, MSH3, MSH5, MSH6, MSI1, MSI2, MSL1, MSL2, MSL3, MSLN, MSLNL, MSMO1, MSMP, MSN, MSR1,
MSRA, MSRB1, MSRB3, MSS51, MST1, MSTO1, MSX1, MSX2, MT-ATP6, MT-ATP8, MT-CO1, MT-CO2, MT-CO3, MT-CYB, MT-ND1, MT-ND2, MT-ND4, MT-ND4L, MT-ND5, MT-ND6, MT1A, MT1B, MT1F, MT1M, MT1X,
MT2A, MTA2, MTA3, MTAP, MTARC1, MTBP, MTCH1, MTCH2, MTCL1, MTCL2, MTCP1, MTDH, MTERF1, MTERF2, MTERF3, MTERF4, MTF1, MTF2, MTFP1, MTFR1, MTFR1L, MTFR2, MTG1, MTG2, MTHFD1,
MTHFD1L, MTHFD2, MTHFD2L, MTHFR, MTHFS, MTHFSD, MTIF2, MTIF3, MTLN, MTM1, MTMR10, MTMR11, MTMR12, MTMR14, MTMR2, MTMR3, MTMR4, MTMR6, MTMR7, MTMR9, MTNAP1, MTNR1B, MTO1, MTOR, MTPAP,
MTPN, MTR, MTRES1, MTREX, MTRF1, MTRF1L, MTRFR, MTRNR2L1, MTRNR2L13, MTRNR2L3, MTRNR2L8, MTRR, MTSS1, MTSS2, MTTP, MTURN, MTUS1, MTUS2, MTX1, MTX2, MTX3, MUC1, MUC12, MUC16, MUC19,
MUC20, MUC21, MUC22, MUC4, MUC5AC, MUC6, MUCL1, MUCL3, MUL1, MUS81, MUSK, MUSTN1, MUTYH, MVB12A, MVB12B, MVD, MVK, MVP, MX1, MX2, MXD1, MXD3, MXD4, MXI1, MXRA5,
MXRA7, MYADM, MYB, MYBBP1A, MYBL1, MYBPC1, MYBPC2, MYBPC3, MYBPH, MYBPHL, MYC, MYCBP, MYCBP2, MYCBPAP, MYCL, MYCT1, MYD88, MYDGF, MYEF2, MYEOV, MYG1, MYH10, MYH11, MYH13, MYH14,
MYH15, MYH9, MYL10, MYL11, MYL12A, MYL12B, MYL2, MYL3, MYL4, MYL5, MYL6, MYL6B, MYL9, MYLIP, MYLK, MYLK3, MYLK4, MYNN, MYO10, MYO15A, MYO15B, MYO16, MYO18A, MYO18B, MYO19,
MYO1A, MYO1B, MYO1C, MYO1D, MYO1E, MYO1F, MYO1G, MYO1H, MYO3B, MYO5A, MYO5B, MYO5C, MYO6, MYO9A, MYO9B, MYOCD, MYOD1, MYOF, MYOM1, MYOM2, MYOM3, MYORG, MYOZ3, MYPN, MYPOP,
MYRF, MYRFL, MYRIP, MYSM1, MYT1L, MYZAP, MZB1, MZF1, MZT1, MZT2A, MZT2B, N4BP1, N4BP2, N4BP2L1, N4BP2L2, N4BP3, NAA10, NAA11, NAA15, NAA16, NAA20, NAA25, NAA30, NAA35, NAA38,
NAA40, NAA50, NAA60, NAA80, NAALAD2, NAALADL2, NAB1, NAB2, NABP1, NABP2, NACA, NACA2, NACAD, NACC1, NACC2, NADK, NADK2, NADSYN1, NAE1, NAF1, NAGA, NAGK, NAGLU, NAGPA, NAGS,
NAIF1, NALCN, NALF1, NALF2, NAMPT, NANOG, NANOGP8, NANOS1, NANOS2, NANOS3, NANP, NANS, NAP1L1, NAP1L2, NAP1L4, NAPA, NAPB, NAPEPLD, NAPG, NAPRT, NAPSA, NARF, NARS1, NARS2, NASP,
NAT1, NAT10, NAT14, NAT16, NAT2, NAT9, NATD1, NAV1, NAV2, NAV3, NAXD, NAXE, NBAS, NBEAL1, NBEAL2, NBL1, NBN, NBPF1, NBPF26, NBPF3, NBR1, NCALD, NCAM1, NCAM2, NCAN,
NCAPD2, NCAPD3, NCAPG, NCAPG2, NCAPH, NCAPH2, NCBP1, NCBP2, NCBP2AS2, NCBP2L, NCBP3, NCDN, NCEH1, NCF2, NCF4, NCK1, NCK2, NCKAP1, NCKAP1L, NCKAP5, NCKAP5L, NCKIPSD, NCLN, NCOA1, NCOA2,
NCOA3, NCOA4, NCOA5, NCOA6, NCOA7, NCOR1, NCOR2, NCR3, NCR3LG1, NCS1, NCSTN, NDC1, NDC80, NDE1, NDEL1, NDFIP1, NDFIP2, NDOR1, NDP, NDRG1, NDRG2, NDRG3, NDRG4, NDST1, NDST2,
NDST3, NDUFA1, NDUFA10, NDUFA11, NDUFA12, NDUFA13, NDUFA2, NDUFA3, NDUFA5, NDUFA6, NDUFA7, NDUFA8, NDUFA9, NDUFAB1, NDUFAF1, NDUFAF2, NDUFAF3, NDUFAF4, NDUFAF5, NDUFAF6, NDUFAF7, NDUFAF8, NDUFB1, NDUFB10, NDUFB11,
NDUFB2, NDUFB3, NDUFB4, NDUFB5, NDUFB6, NDUFB7, NDUFB9, NDUFC1, NDUFC2, NDUFC2-KCTD14, NDUFS1, NDUFS2, NDUFS3, NDUFS4, NDUFS5, NDUFS6, NDUFS7, NDUFS8, NDUFV1, NDUFV2, NDUFV3, NEB, NEBL, NECAB1, NECAB2,
NECAB3, NECAP1, NECAP2, NECTIN1, NECTIN2, NECTIN3, NECTIN4, NEDD1, NEDD4, NEDD4L, NEDD8, NEDD8-MDP1, NEDD9, NEFL, NEGR1, NEIL1, NEIL2, NEIL3, NEK1, NEK10, NEK11, NEK2, NEK4, NEK5, NEK6,
NEK7, NEK8, NEK9, NELFA, NELFB, NELFCD, NELFE, NELL2, NEMF, NEMP1, NEMP2, NENF, NES, NET1, NETO1, NETO2, NEU1, NEU3, NEURL1, NEURL1B, NEURL2, NEURL3, NEURL4, NEUROD4, NEUROD6,
NEUROG1, NEXN, NF1, NF2, NFAM1, NFASC, NFAT5, NFATC1, NFATC2, NFATC2IP, NFATC3, NFATC4, NFE2, NFE2L1, NFE2L2, NFE2L3, NFIA, NFIB, NFIC, NFIL3, NFIX, NFKB1, NFKB2, NFKBIA, NFKBIB,
NFKBID, NFKBIE, NFKBIL1, NFKBIZ, NFRKB, NFS1, NFU1, NFX1, NFXL1, NFYA, NFYB, NFYC, NGB, NGDN, NGEF, NGF, NGFR, NGLY1, NGRN, NHEJ1, NHERF1, NHERF2, NHLRC1, NHLRC2, NHLRC3,
NHP2, NHSL1, NHSL2, NHSL3, NIBAN1, NIBAN2, NICN1, NID1, NID2, NIF3L1, NIFK, NIN, NINJ1, NINJ2, NINL, NIP7, NIPA1, NIPA2, NIPAL1, NIPAL2, NIPAL3, NIPAL4, NIPBL, NIPSNAP2, NIPSNAP3B,
NISCH, NIT1, NKAIN1, NKAIN2, NKAIN4, NKAP, NKAPD1, NKD1, NKD2, NKG7, NKIRAS1, NKIRAS2, NKPD1, NKTR, NKX1-1, NKX2-5, NKX3-1, NKX3-2, NKX6-1, NKX6-3, NLE1, NLGN1, NLGN2, NLGN3, NLK,
NLN, NLRC5, NLRP1, NLRP11, NLRP12, NLRP14, NLRP2, NLRP3, NLRP4, NLRP7, NLRP8, NLRX1, NMB, NMBR, NMD3, NME1, NME2, NME3, NME4, NME5, NME6, NME7, NME9, NMI, NMNAT1,
NMNAT2, NMNAT3, NMRAL1, NMRK1, NMRK2, NMT1, NNAT, NNMT, NNT, NOA1, NOAZFP, NOB1, NOC3L, NOC4L, NOCT, NOD1, NOD2, NODAL, NOG, NOL10, NOL11, NOL12, NOL3, NOL4, NOL4L,
NOL6, NOL7, NOL8, NOL9, NOLC1, NOM1, NONO, NOP10, NOP14, NOP16, NOP2, NOP53, NOP56, NOP58, NOP9, NOPCHAP1, NOS1, NOS1AP, NOS2, NOS3, NOSIP, NOSTRIN, NOTCH1, NOTCH3, NOTCH4,
NOTO, NOTUM, NOVA1, NOVA2, NOX3, NOX4, NOX5, NOXA1, NOXO1, NPAS1, NPAS2, NPAS3, NPAS4, NPAT, NPB, NPBWR1, NPC1, NPC1L1, NPC2, NPDC1, NPEPL1, NPFF, NPFFR1, NPFFR2, NPHP1,
NPHP3, NPHP4, NPIPB2, NPIPB8, NPL, NPLOC4, NPM1, NPM2, NPNT, NPPA, NPPC, NPR1, NPR2, NPR3, NPRL2, NPRL3, NPSR1, NPTN, NPTX2, NPTXR, NPW, NPY, NPY4R, NQO1, NQO2,
NR0B1, NR0B2, NR1D1, NR1D2, NR1H2, NR1H3, NR1H4, NR1I2, NR1I3, NR2C1, NR2C2, NR2C2AP, NR2E3, NR2F1, NR2F2, NR2F6, NR3C1, NR3C2, NR4A1, NR4A2, NR4A3, NR5A1, NR5A2, NR6A1, NRARP,
NRAS, NRBF2, NRBP1, NRCAM, NRDC, NRDE2, NREP, NRF1, NRG1, NRG2, NRG3, NRG4, NRGN, NRIP1, NRIP3, NRK, NRL, NRN1L, NRP1, NRP2, NRROS, NRSN1, NRSN2, NRTN, NRXN1,
NRXN2, NRXN3, NSA2, NSD1, NSD2, NSD3, NSDHL, NSF, NSFL1C, NSG1, NSG2, NSL1, NSMAF, NSMCE1, NSMCE2, NSMCE3, NSMCE4A, NSMF, NSRP1, NSUN2, NSUN3, NSUN4, NSUN5, NSUN6, NT5C,
NT5C1A, NT5C1B-RDH14, NT5C2, NT5C3A, NT5DC1, NT5DC2, NT5DC3, NT5DC4, NT5M, NTAN1, NTAQ1, NTF3, NTHL1, NTMT1, NTN1, NTN4, NTN5, NTNG1, NTNG2, NTPCR, NTRK1, NTRK2, NTRK3, NTS, NTSR1,
NTSR2, NUAK1, NUAK2, NUB1, NUBP1, NUBP2, NUBPL, NUCB1, NUCB2, NUCKS1, NUCLEOLIN, NUDC, NUDCD1, NUDCD2, NUDCD3, NUDT1, NUDT11, NUDT13, NUDT15, NUDT16, NUDT16L1, NUDT18, NUDT19, NUDT2, NUDT21,
NUDT22, NUDT3, NUDT4, NUDT4B, NUDT6, NUDT7, NUDT8, NUDT9, NUF2, NUFIP1, NUFIP2, NUMA1, NUMB, NUMBL, NUP107, NUP133, NUP153, NUP155, NUP160, NUP188, NUP205, NUP210, NUP210L, NUP214, NUP35,
NUP37, NUP42, NUP43, NUP50, NUP54, NUP58, NUP62, NUP62CL, NUP85, NUP88, NUP93, NUP98, NUPR1, NUS1, NUSAP1, NUTF2, NUTM1, NUTM2E, NVL, NWD1, NWD2, NXF1, NXF3, NXN, NXNL2,
NXPE1, NXPE2, NXPE3, NXPE4, NXPH1, NXPH3, NXT1, NXT2, NYAP1, NYAP2, OAF, OARD1, OAS1, OAS3, OASL, OAT, OAZ1, OAZ2, OAZ3, OBI1, OBP2A, OBSCN, OBSCN-AS1, OBSL1, OCA2,
OCC1, OCEL1, OCIAD1, OCIAD2, OCM2, OCRL, OCSTAMP, ODAD1, ODAD3, ODAD4, ODAM, ODAPH, ODC1, ODF1, ODF2, ODF2L, ODR4, OFCC1, OFD1, OGA, OGDH, OGDHL, OGFOD1, OGFOD2, OGFOD3,
OGFR, OGFRL1, OGG1, OGN, OGT, OIP5, OLA1, OLAH, OLFM1, OLFM2, OLFML2A, OLFML2B, OLFML3, OLIG1, OLR1, OMA1, OMG, ONECUT2, ONECUT3, OOSP2, OOSP3, OPA1, OPA3, OPCML, OPHN1,
OPLAH, OPN1SW, OPN3, OPN4, OPN5, OPRD1, OPRK1, OPRL1, OPRM1, OPTC, OR10A5, OR10AD1, OR10S1, OR11G2, OR11H4, OR13H1, OR13J1, OR14A16, OR14I1, OR1J1, OR1L6, OR1L8, OR1M1, OR2AE1, OR2G2,
OR2I1, OR2M3, OR2M5, OR2T4, OR2T6, OR2V1, OR2V2, OR4C12, OR4C3, OR4D6, OR4D9, OR4K13, OR4K17, OR4K5, OR4N2, OR51B5, OR51B6, OR51F2, OR52K1, OR52M1, OR56A1, OR5A2, OR5B12, OR5B2, OR6A2,
OR6B1, OR6C70, OR6C75, OR6M1, OR6S1, OR7A17, OR7A5, OR7G2, OR7G3, OR8B8, OR8D1, OR8J1, OR8S1, OR9A4, OR9G1, OR9K2, ORAI1, ORAI2, ORAI3, ORC1, ORC2, ORC3, ORC4, ORC5, ORC6,
ORMDL1, ORMDL2, ORMDL3, OS9, OSBP, OSBP2, OSBPL10, OSBPL11, OSBPL1A, OSBPL2, OSBPL3, OSBPL5, OSBPL6, OSBPL7, OSBPL8, OSBPL9, OSCAR, OSCP1, OSER1, OSGEP, OSGEPL1, OSGIN1, OSGIN2, OSM, OSMR,
OSR2, OST4, OSTC, OSTF1, OSTM1, OTOA, OTOF, OTOG, OTOGL, OTOP1, OTOP2, OTOS, OTUB1, OTUB2, OTUD1, OTUD3, OTUD4, OTUD5, OTUD6A, OTUD6B, OTUD7B, OTULIN, OTULINL, OTX1, OVCH1,
OVGP1, OVOL1, OXA1L, OXCT1, OXGR1, OXLD1, OXNAD1, OXR1, OXSM, OXSR1, OXTR, P2RX1, P2RX3, P2RX4, P2RX5, P2RX6, P2RX7, P2RY1, P2RY11, P2RY12, P2RY14, P2RY2, P2RY6, P2RY8, P3H1,
P3H2, P3H3, P3H4, P4HA1, P4HA2, P4HA3, P4HB, P4HTM, PA2G4, PAAF1, PAAT, PABIR1, PABIR2, PABIR3, PABPC1, PABPC3, PABPC4, PABPC4L, PABPN1, PACC1, PACRG, PACRGL, PACS1, PACS2, PACSIN1,
PACSIN2, PACSIN3, PADI1, PADI2, PADI3, PADI4, PAEP, PAF1, PAFAH1B1, PAFAH1B2, PAFAH1B3, PAFAH2, PAG1, PAGR1, PAH, PAICS, PAIP1, PAIP2, PAIP2B, PAK1, PAK1IP1, PAK2, PAK4, PAK6, PALB2,
PALD1, PALLD, PALM2AKAP2, PALM3, PALMD, PALS1, PALS2, PAM, PAM16, PAMR1, PAN2, PAN3, PANK1, PANK2, PANK3, PANK4, PANO1, PANX1, PANX3, PAOX, PAPLN, PAPOLA, PAPOLG, PAPPA, PAPPA2,
PAPSS1, PAPSS2, PAQR3, PAQR4, PAQR5, PAQR7, PAQR8, PAQR9, PARD3, PARD3B, PARD6A, PARD6B, PARG, PARK7, PARL, PARM1, PARN, PARP1, PARP10, PARP12, PARP14, PARP15, PARP16, PARP2, PARP3,
PARP4, PARP6, PARP8, PARP9, PARPBP, PARS2, PARVA, PARVB, PARVG, PASD1, PASK, PATJ, PATL1, PATL2, PATZ1, PAWR, PAX5, PAX6, PAX7, PAX8, PAX9, PAXBP1, PAXIP1, PAXX, PBDC1,
PBLD, PBRM1, PBX1, PBX2, PBX3, PBX4, PBXIP1, PC, PCBD1, PCBD2, PCBP1, PCBP2, PCBP3, PCBP4, PCCA, PCCB, PCDH1, PCDH10, PCDH12, PCDH15, PCDH17, PCDH18, PCDH19, PCDH7, PCDH9,
PCDHA12, PCDHA13, PCDHAC2, PCDHB1, PCDHB15, PCDHGA1, PCDHGA11, PCDHGA3, PCDHGB1, PCDHGB3, PCDHGB7, PCDHGC3, PCDHGC5, PCED1A, PCED1B, PCF11, PCGF1, PCGF2, PCGF3, PCGF5, PCGF6, PCID2, PCIF1, PCK1, PCK2,
PCLAF, PCLO, PCM1, PCMT1, PCMTD1, PCMTD2, PCNA, PCNP, PCNT, PCNX1, PCNX2, PCNX3, PCNX4, PCOLCE, PCOLCE2, PCP4, PCP4L1, PCSK4, PCSK5, PCSK6, PCSK7, PCSK9, PCTP, PCYOX1, PCYOX1L,
PCYT1A, PCYT1B, PCYT2, PDAP1, PDCD1, PDCD10, PDCD11, PDCD1LG2, PDCD2, PDCD2L, PDCD4, PDCD5, PDCD6, PDCD6IP, PDCD7, PDCL, PDCL2, PDCL3, PDE10A, PDE11A, PDE12, PDE1B, PDE1C, PDE2A, PDE3A,
PDE4A, PDE4B, PDE4C, PDE4D, PDE4DIP, PDE6A, PDE6D, PDE6G, PDE7A, PDE7B, PDE8A, PDE8B, PDE9A, PDF, PDGFA, PDGFB, PDGFC, PDGFRA, PDGFRB, PDGFRL, PDHA1, PDHB, PDHX, PDIA2, PDIA3,
PDIA4, PDIA5, PDIA6, PDIK1L, PDK1, PDK2, PDK3, PDK4, PDLIM1, PDLIM2, PDLIM3, PDLIM4, PDLIM5, PDLIM7, PDP1, PDP2, PDPK1, PDPR, PDRG1, PDS5A, PDS5B, PDSS1, PDSS2, PDX1, PDXDC1,
PDXK, PDXP, PDZD11, PDZD2, PDZD7, PDZD8, PDZD9, PDZK1, PDZK1IP1, PEAK1, PEAR1, PEBP1, PEBP4, PECAM1, PECR, PEDS1, PEDS1-UBE2V1, PEF1, PEG3, PELI1, PELI2, PELO, PELP1, PEMT, PENK,
PEPD, PER1, PER2, PER3, PERCC1, PERP, PES1, PET100, PET117, PEX1, PEX10, PEX11B, PEX11G, PEX12, PEX13, PEX14, PEX16, PEX19, PEX2, PEX26, PEX3, PEX39, PEX5, PEX5L, PEX6,
PEX7, PFAS, PFDN1, PFDN2, PFDN4, PFDN5, PFDN6, PFKFB2, PFKFB3, PFKFB4, PFKL, PFKM, PFKP, PFN1, PFN2, PFN4, PGA3, PGAM5, PGAP1, PGAP2, PGAP3, PGAP4, PGAP6, PGBD1, PGBD2,
PGBD3, PGBD4, PGBD5, PGC, PGCKA1, PGD, PGF, PGK1, PGK2, PGLS, PGLYRP1, PGLYRP4, PGM2L1, PGM3, PGP, PGPEP1, PGPEP1L, PGR, PGRMC2, PGS1, PHACTR1, PHACTR2, PHACTR3, PHACTR4, PHAF1

Transcription factor: FOS (Fos proto-oncogene, AP-1 transcription factor subunit)
